Neonatal Alloimmune Thrombocytopenia
Homo sapiens, DisGeNET, all sources

UMLS: C3853779
Class: Disease or Syndrome

Score 0.3 or more (6):
ITGB3, ITGA2B, GP1BA, GP1BB, ITGA2, CD109

Score 0.1 to 0.3 (7):
ADAR RNASEH2A TREX1 SAMHD1 IFIH1 RNASEH2B RNASEH2C

Score below 0.1, mostly text-mined (16):
- PLA2G1B (phospholipase A2 group IB)
- PLA2G2A (phospholipase A2 group IIA)
- PLA2G6 (phospholipase A2 group VI)
- HPSE (heparanase)
- POU2F3 (POU class 2 homeobox 3)
- CD36 (CD36 molecule (CD36 blood group))
- ABO (ABO, alpha 1-3-N-acetylgalactosaminyltransferase and alpha 1-3-galactosyltransferase)
- CACNB3 (calcium voltage-gated channel auxiliary subunit beta 3)
- GP9 (glycoprotein IX platelet)
- HLA-DRB3 (major histocompatibility complex, class II, DR beta 3)
- HLA-DRB4 (major histocompatibility complex, class II, DR beta 4)
- MYH9 (myosin heavy chain 9)
- SLC10A2 (solute carrier family 10 member 2)
- SAMD9 (sterile alpha motif domain containing 9)
- RICTOR (RPTOR independent companion of MTOR complex 2)
- PRB2 (proline rich protein BstNI subfamily 2)
